Organism: Homo sapiens
Source: Enrichr library Rummagene transcription factors
Set type: gene sets mined from supplementary tables of open-access papers
Resource: https://rummagene.com/

Genes (36):
- ACSL3 (acyl-CoA synthetase long chain family member 3)
- ANKRD28 (ankyrin repeat domain 28)
- ANP32B (acidic nuclear phosphoprotein 32 family member B)
- ARID5B (AT-rich interaction domain 5B)
- ASPM (assembly factor for spindle microtubules)
- BAHD1 (bromo adjacent homology domain containing 1)
- BAZ1B (bromodomain adjacent to zinc finger domain 1B)
- BICDL2 (BICD family like cargo adaptor 2)
- CALCA (calcitonin related polypeptide alpha)
- CAPRIN2 (caprin family member 2)
- CBX6 (chromobox 6)
- CNNM4 (cyclin and CBS domain divalent metal cation transport mediator 4)
- EIF2AK2 (eukaryotic translation initiation factor 2 alpha kinase 2)
- HMX1 (H6 family homeobox 1)
- HOXB2 (homeobox B2)
- HOXC4 (homeobox C4)
- ITPK1 (inositol-tetrakisphosphate 1-kinase)
- JMY (junction mediating and regulatory protein, p53 cofactor)
- LAMB2 (laminin subunit beta 2)
- LEF1 (lymphoid enhancer binding factor 1)
- LYSMD4 (LysM domain containing 4)
- MAD2L1BP (MAD2L1 binding protein)
- MTFR1L (mitochondrial fission regulator 1 like)
- PIF1 (PIF1 5'-to-3' DNA helicase)
- PSD3 (pleckstrin and Sec7 domain containing 3)
- SACK1D (scaffolding CK1 anchoring protein D)
- SCN1B (sodium voltage-gated channel beta subunit 1)
- SHROOM4 (shroom family member 4)
- SLC25A12 (solute carrier family 25 member 12)
- SMAD4 (SMAD family member 4)
- SPATA1 (spermatogenesis associated 1)
- SRCIN1 (SRC kinase signaling inhibitor 1)
- TACR1 (tachykinin receptor 1)
- TMEM60 (transmembrane protein 60)
- TMPO (thymopoietin)
- TNFSF11 (TNF superfamily member 11)

Set: PMC8390679-41467 2021 25186 MOESM5 ESM.xlsx-HOXD4-Unnamed 3 HOXD4
Study: PMC8390679
